Organism: Homo sapiens
Source: miEAA, NPInter mature

microRNAs (1):
- hsa-miR-335-3p

microRNA set: JMJD2C
